microRNA set: NONHSAG023026
Species: Homo sapiens
Database: miEAA, NPInter mature

microRNAs (11):
- hsa-miR-16-1-3p
- hsa-miR-103a-2-5p
- hsa-miR-424-5p
- hsa-miR-497-3p
- hsa-miR-15b-5p
- hsa-miR-195-3p
- hsa-miR-503-3p
- hsa-miR-338-3p
- hsa-miR-29b-2-5p
- hsa-miR-665
- hsa-miR-29a-5p
